Gene list: Gastric ulcer
Species: Homo sapiens
Database: Enrichr library PheWeb 2019
Set type: genes mapped to variants associated with a trait
Resource: http://pheweb.sph.umich.edu/

Genes (23):
OLIG3, HTR2A, CPEB4, HERC1, MC2R, CRHR1, PRKAR1B, TRPC4, ACTN1, PIK3CG, SYT4, MBL2, SEPTIN9, CMKLR1, PTPN4, FRRS1L, RP11-758M4.1, DCAF5, PHACTR4, MED18, COL5A1, DPYD, DSCAM
